Organism: Homo sapiens
Source: Harmonizome dataset WikiPathways Pathways 2024
Set type: pathway
Association: protein-pathway associations from curated pathways
Measurement: association by literature curation

Genes (29):
ABHD5, ACACA, ACLY, ACSBG1, ACSS2, AKT1, AKT2, AKT3, BCKDHA, FASN, HILPDA, LIPE, PDHA1, PLIN1, PNPLA2, PRKAA1, PRKAA2, PRKAB1, PRKAB2, PRKACA, PRKACB, PRKACG, PRKAG1, PRKAG2, PRKAG3,
PRKAR1A, PRKAR1B, PRKAR2A, PRKAR2B

Set: Lipid metabolism pathway
Link: https://www.wikipathways.org/pathways/WP3965.html
